ATP8B1 (Homo sapiens): relations recorded in curated interaction databases

ATP8B1 interacts with DDX39A (BioGRID) [PMID 32393512]; HNRNPL (BioGRID) [PMID 28611215]; NUP153 (IntAct) [PMID 35044719]; TMEM30A (IntAct/BioGRID) [PMID 19731236, 20947505, 21914794, 25947375]; TMEM30B (IntAct/BioGRID) [PMID 20947505, 21914794]; VIRMA (BioGRID) [PMID 29507755].
ATP8B1 is in a complex with TMEM30A (IntAct) [PMID 14681455, 20961850, 25315773, 26567335, 27458383, 30509129]; TMEM30B (IntAct) [PMID 14681455, 20961850, 25315773, 26567335, 27458383, 30509129].